Maf (MAF bZIP transcription factor)
Mus musculus, TFLink, small-scale evidence

Targets (8):
- Pdx1 (pancreatic and duodenal homeobox 1): inferred by curator [TRRUST]; PMID 29087512, 12551916
- Gcg (glucagon): inferred by curator [TRRUST]; PMID 14765989, 29087512
- Trp53 (transformation related protein 53): chromatin immunoprecipitation assay, inferred by curator [GTRD, TRRUST]; PMID 10747965, 29087512, 27924024
- Cryab (crystallin, alpha B): inferred by curator [TRRUST]; PMID 12812528, 29087512
- Cryaa (crystallin, alpha A): inferred by curator [TRRUST]; PMID 16675956, 29087512
- Il4 (interleukin 4): chromatin immunoprecipitation assay, inferred by curator [GTRD, TRRUST]; PMID 25037220, 29087512, 27924024
- Maf (MAF bZIP transcription factor): chromatin immunoprecipitation assay, inferred by curator [GTRD, TRRUST]; PMID 29087512, 27924024, 14521912
- Ccnd2 (cyclin D2): chromatin immunoprecipitation assay, inferred by curator [GTRD, TRRUST]; PMID 14998494, 29087512, 27924024
